Joubert syndrome ORPHA:475
Homo sapiens, Enrichr library Orphanet Augmented 2021

Set type: genes associated with a disease
Resource: http://www.orphadata.org/

Genes (115):
- ABI2 (abl interactor 2)
- AHI1 (Abelson helper integration site 1)
- ALMS1 (ALMS1 centrosome and basal body associated protein)
- ANKRD17 (ankyrin repeat domain 17)
- ANKRD26 (ankyrin repeat domain 26)
- ARL13B (ARF like GTPase 13B)
- ARL3 (ARF like GTPase 3)
- ARL6 (ARF like GTPase 6)
- ARMC9 (armadillo repeat containing 9)
- B9D1 (B9 domain containing 1)
- BAZ1B (bromodomain adjacent to zinc finger domain 1B)
- BBS7 (Bardet-Biedl syndrome 7)
- BMS1 (BMS1 ribosome biogenesis factor)
- CAND1 (cullin associated and neddylation dissociated 1)
- CAPRIN1 (cell cycle associated protein 1)
- CCDC138 (coiled-coil domain containing 138)
- CCP110 (centriolar coiled-coil protein 110)
- CEP104 (centrosomal protein 104)
- CEP120 (centrosomal protein 120)
- CEP290 (centrosomal protein 290)
- CEP41 (centrosomal protein 41)
- CEP83 (centrosomal protein 83)
- CEP89 (centrosomal protein 89)
- CEP97 (centrosomal protein 97)
- CFAP263 (cilia and flagella associated protein 263)
- CFAP36 (cilia and flagella associated protein 36)
- CKAP5 (cytoskeleton associated protein 5)
- CPLANE1 (ciliogenesis and planar polarity effector complex subunit 1)
- CSPP1 (centrosome and spindle pole associated protein 1)
- DHX57 (DExH-box helicase 57)
- DNM1L (dynamin 1L)
- DOCK7 (dedicator of cytokinesis 7)
- DPY19L4 (dpy-19 like 4)
- DYNC2H1 (dynein cytoplasmic 2 heavy chain 1)
- DYNC2LI1 (dynein cytoplasmic 2 light intermediate chain 1)
- DZIP3 (DAZ interacting zinc finger protein 3)
- EFCAB7 (EF-hand calcium binding domain 7)
- ELP1 (elongator acetyltransferase complex subunit 1)
- FAM161A (FAM161 centrosomal protein A)
- FBXL2 (F-box and leucine rich repeat protein 2)
- FKTN (fukutin)
- GSTCD (glutathione S-transferase C-terminal domain containing)
- HACD3 (3-hydroxyacyl-CoA dehydratase 3)
- HLTF (helicase like transcription factor)
- HYLS1 (HYLS1 centriolar and ciliogenesis associated)
- IARS1 (isoleucyl-tRNA synthetase 1)
- IFT22 (intraflagellar transport 22)
- IFT38 (intraflagellar transport 38)
- IFT54 (intraflagellar transport 54)
- IFT56 (intraflagellar transport 56)
- IFT80 (intraflagellar transport 80)
- IFT81 (intraflagellar transport 81)
- INPP5E (inositol polyphosphate-5-phosphatase E)
- IPO9 (importin 9)
- IQCH (IQ motif containing H)
- IQCK (IQ motif containing K)
- KATNIP (katanin interacting protein)
- KIAA0586 (KIAA0586)
- KIAA1549 (KIAA1549)
- KIF3A (kinesin family member 3A)
- KTN1 (kinectin 1)
- LARS1 (leucyl-tRNA synthetase 1)
- LCA5 (lebercilin LCA5)
- LMLN (leishmanolysin like peptidase)
- LRRC49 (leucine rich repeat containing 49)
- LRRIQ1 (leucine rich repeats and IQ motif containing 1)
- MATR3 (matrin 3)
- MDH1B (malate dehydrogenase 1B)
- MKS1 (MKS transition zone complex subunit 1)
- MNS1 (meiosis specific nuclear structural 1)
- MTREX (Mtr4 exosome RNA helicase)
- NAA25 (N-alpha-acetyltransferase 25, NatB auxiliary subunit)
- NAA35 (N-alpha-acetyltransferase 35, NatC auxiliary subunit)
- NEK1 (NIMA related kinase 1)
- NPHP1 (nephrocystin 1)
- NUCKS1 (nuclear casein kinase and cyclin dependent kinase substrate 1)
- NUP155 (nucleoporin 155)
- PACRGL (parkin coregulated like)
- PCNX4 (pecanex 4)
- PIBF1 (progesterone immunomodulatory binding factor 1)
- PIH1D2 (PIH1 domain containing 2)
- POLR3A (RNA polymerase III subunit A)
- QSER1 (glutamine and serine rich 1)
- RPGRIP1L (RPGRIP1 like)
- SAMD15 (sterile alpha motif domain containing 15)
- SLC30A9 (solute carrier family 30 member 9)
- SMARCAD1 (SNF2 related chromatin remodeling ATPase with DExD box 1)
- SMC2 (structural maintenance of chromosomes 2)
- SPA17 (sperm autoantigenic protein 17)
- SPATA7 (spermatogenesis associated 7)
- SPICE1 (spindle and centriole associated protein 1)
- STXBP4 (syntaxin binding protein 4)
- TBC1D19 (TBC1 domain family member 19)
- TCTN1 (tectonic family member 1)
- TCTN2 (tectonic family member 2)
- TMEM231 (transmembrane protein 231)
- TMEM237 (transmembrane protein 237)
- TMEM67 (transmembrane protein 67)
- TMTC3 (transmembrane O-mannosyltransferase targeting cadherins 3)
- TNPO1 (transportin 1)
- TP53BP1 (tumor protein p53 binding protein 1)
- TRIM37 (tripartite motif containing 37)
- TTC8 (tetratricopeptide repeat domain 8)
- TTLL5 (tubulin tyrosine ligase like 5)
- TUBGCP5 (tubulin gamma complex component 5)
- U2SURP (U2 snRNP associated SURP domain containing)
- UTP20 (UTP20 small subunit processome component)
- VIRMA (vir like m6A methyltransferase associated)
- WDR19 (WD repeat domain 19)
- WDR35 (WD repeat domain 35)
- ZC3H14 (zinc finger CCCH-type containing 14)
- ZFR (zinc finger RNA binding protein)
- ZMYM4 (zinc finger MYM-type containing 4)
- ZNF286A (zinc finger protein 286A)
- ZZZ3 (zinc finger ZZ-type containing 3)
